# Retinitis

Organism: Homo sapiens
Source: Enrichr library DisGeNET
Set type: genes associated with a disease
Resource: https://www.disgenet.org

Genes (12):
- CXCL12 (C-X-C motif chemokine ligand 12)
- DPYSL5 (dihydropyrimidinase like 5)
- IFNL3 (interferon lambda 3)
- PRKCG (protein kinase C gamma)
- FAS (Fas cell surface death receptor)
- CASP8 (caspase 8)
- RLBP1 (retinaldehyde binding protein 1)
- RHO (rhodopsin)
- CFLAR (CASP8 and FADD like apoptosis regulator)
- PRF1 (perforin 1)
- MIF (macrophage migration inhibitory factor)
- CRH (corticotropin releasing hormone)
